Disease: Atypical pantothenate kinase-associated neurodegeneration
Species: Homo sapiens
Database: Orphanet rare diseases and associated genes
Description: A rare neurodegenerative disorder characterized by adolescent to adult-onset of slowly progressive dystonia, dysarthria, neuropsychiatric changes, parkinsonism and abnormal iron accumulation in the globus pallidus and substantia nigra with a characteristic eye-of-the-tiger sign on T2-weighted MRI. Atypical pantothenate kinase-associated neurodegeneration (PKAN) has later onset and slower progression than classic PKAN and accounts for about 25% of cases.
Identifier: ORPHA:216873
Parent terms: is a Pantothenate kinase-associated neurodegeneration

Associated genes (1):
- PANK2 (pantothenate kinase 2): disease-causing germline mutation(s)
